peptide catabolic process
Mus musculus, Gene Ontology annotations

The chemical reactions and pathways resulting in the breakdown of peptides, compounds of 2 or more (but usually less than 100) amino acids where the alpha carboxyl group of one is bound to the alpha amino group of another.

Identifier: GO:0043171
Synonyms: peptide breakdown; peptide catabolism; peptide degradation
Parent terms: is a peptide metabolic process; is a catabolic process
Child terms with annotated genes: neuropeptide catabolic process (5)
Aspect: biological process
Evidence codes: IBA biological aspect of ancestor; IEA electronic annotation; ISO sequence orthology; ISS sequence or structural similarity

Genes annotated directly (13):
- Anpep (alanyl aminopeptidase, membrane): involved in, IBA; ISO
- Lta4h (leukotriene A4 hydrolase): involved in, ISS; IBA; IEA; ISO
- Cpa4 (carboxypeptidase A4): involved in, ISS; IEA; ISO
- Cpq (carboxypeptidase Q): involved in, ISS; IBA; IEA; ISO
- Adamts13 (ADAM metallopeptidase with thrombospondin type 1 motif 13): involved in, IEA; ISO
- Tpp1 (tripeptidyl peptidase I): involved in, IEA; ISO; ISS PMID:14609438
- Npepps (aminopeptidase puromycin sensitive): involved in, IBA
- Ace (angiotensin I converting enzyme): involved in, ISO; IEA
- Ide (insulin degrading enzyme): involved in, ISS; IBA; ISO
- Erap1 (endoplasmic reticulum aminopeptidase 1): involved in, IBA
- Naaladl1 (N-acetylated alpha-linked acidic dipeptidase-like 1): involved in, ISS; IEA; ISO
- Trhde (TRH-degrading enzyme): involved in, IBA
- Enpep (glutamyl aminopeptidase): involved in, IBA; ISO

Genes annotated directly: involved in, ISO (4):
Cpe Lnpep Nln Thop1

Further genes annotated to more specific terms (3):
Ece1, Mme, Ctsh
